Organism: Mus musculus
Source: miEAA, miRTarBase mature

microRNAs (14):
- mmu-miR-136-5p
- mmu-miR-149-5p
- mmu-miR-15a-5p
- mmu-miR-17-5p
- mmu-miR-181a-5p
- mmu-miR-223-3p
- mmu-miR-24-3p
- mmu-miR-26a-5p
- mmu-miR-297a-5p
- mmu-miR-324-3p
- mmu-miR-34b-5p
- mmu-miR-541-5p
- mmu-miR-758-3p
- mmu-miR-7b-5p

microRNA set: Macf1
